Organism: Homo sapiens
Source: miEAA, NPInter precursor

microRNAs (2):
- hsa-mir-194-2
- hsa-mir-411

microRNA set: KIAA0355
